ftcd
Homo sapiens, Harmonizome dataset GeneRIF Biological Term Annotations

formimidoyltransferase cyclodeaminase. The protein encoded by this gene is a bifunctional enzyme that channels 1-carbon units from formiminoglutamate, a metabolite of the histidine degradation pathway, to the folate pool. Mutations in this gene are associated with glutamate formiminotransferase deficiency. Alternatively spliced transcript variants have been found for this gene.[provided by RefSeq, Dec 2009] (NCBI Entrez Gene Database, 10841)

Set type: biological term
Association: gene-biological term associations from literature-supported statements describing functions of genes
Measurement: association by literature curation

Genes (3):
- SCYL1 (SCY1 like pseudokinase 1)
- USO1 (USO1 vesicle transport factor)
- FTCD (formimidoyltransferase cyclodeaminase)
